Mitochondrial Myopathy with Lactic Acidosis
Homo sapiens, Rat Genome Database disease ontology annotations

Identifier: DOID:9002494
Synonyms: MITOCHONDRIAL MYOPATHY-LACTIC ACIDOSIS-DEAFNESS SYNDROME; MMLA
Parent terms: is a cortical deafness; is a lactic acidosis; is a mitochondrial myopathy; is a Growth Disorders
Evidence codes: EXP inferred from experiment; IAGP association of genotype and phenotype

Genes annotated directly (2):
- PNPLA8 (patatin like domain 8, phospholipase A2): EXP from CTD; IAGP from ClinVar; IAGP from OMIM; 3 more
- MT-TS1 (mitochondrially encoded tRNA serine 1 (UCN)): IAGP from ClinVar PMID:14605505
